Organism: Homo sapiens
Source: GenCC gene-disease validity submissions

Genes (1):
- ERBB4 (erb-b2 receptor tyrosine kinase 4): limited (autosomal dominant, Ambry Genetics); limited (autosomal dominant, ClinGen) PMID:22249457 PMID:24119685; moderate (autosomal dominant, Genomics England PanelApp); strong (autosomal dominant, Labcorp Genetics (formerly Invitae)) PMID:7477376 PMID:24119685

Disease: amyotrophic lateral sclerosis type 19
Identifier: MONDO:0014223
